GO term: 4-oxoproline reductase activity
Species: Homo sapiens
Database: Gene Ontology annotations
Description: Catalysis of the reaction: 4-hydroxy-L-proline + NAD+ = 4-oxoproline + NADH + H+.
Identifier: GO:0016617
Synonyms: hydroxy-L-proline oxidase activity
Parent terms: is a oxidoreductase activity, acting on the CH-OH group of donors, NAD or NADP as acceptor
Aspect: molecular function
Evidence codes: EXP inferred from experiment; IEA electronic annotation

Genes annotated directly (1):
- BDH2 (3-hydroxybutyrate dehydrogenase 2): enables, EXP PMID:35150746; IEA
